Organism: Homo sapiens
Source: Harmonizome dataset Guide to Pharmacology Chemical Ligands of Receptors
Set type: ligand (chemical)
Association: receptor-ligand (chemical) associations by expert curation
Measurement: association by literature curation

Genes (13):
CACNA1C, CACNA1D, CACNA1F, CACNA1S, GLRA1, GLRA3, GLRB, KCNA1, KCNA5, KCNA7, KCNC1, NR1I2, TRPM3

Set: nifedipine
A dihydropyridine that has formula C17H18N2O6. (Chemical Entities of Biological Interest Ontology, CHEBI_7565)
Link: http://www.guidetopharmacology.org/GRAC/LigandDisplayForward?ligandId=2514
